polycystic liver disease 3
Homo sapiens, Rat Genome Database disease ontology annotations

A liver disease characterized by the development of multiple liver cysts that usually becomes apparent in adulthood that has material basis in heterozygous mutation in the ALG8 gene on chromosome 11q14.

Identifier: DOID:0060976
Synonyms: PCLD3; polycystic liver disease 3 with or without kidney cysts
Parent terms: is a polycystic liver disease
Evidence codes: IAGP association of genotype and phenotype

Genes annotated directly (1):
- ALG8 (ALG8 alpha-1,3-glucosyltransferase): IAGP from ClinVar; IAGP from OMIM; IAGP from ClinVar PMID:16199547; 5 more
